ap-1
Homo sapiens, Harmonizome dataset Phosphosite Textmining Biological Term Annotations

Set type: biological term
Association: protein-biological term associations by occurrence of biological term in abstracts of publications describing phosphosite on protein
Measurement: association by text-mining

Genes (100):
ACE, ADAM17, AKT1, AP4E1, ATF2, BATF, BCL10, CBL, CD247, CD28, CDK1, CDT1, CHUK, CORO7, CREB1, CREBBP, CSF1R, DAB2, EGFR, ETS2, FOS, FOSB, FOSL2, GSK3B, H2BC3,
H3-3A, H3-3B, H3C1, HSPB1, IKBKB, JUN, JUNB, JUND, LAT, LYN, M6PR, MAFA, MAP2K1, MAP2K2, MAP3K5, MAP3K7, MAP3K8, MAP4K1, MAPK1, MAPK14, MAPK3, MAPK7, MAPK8, MAPK9, MAPT,
MET, MTOR, MUC1, MYC, NACA, NFATC4, NFKBIA, NOS3, NR2F6, NR3C1, NR5A1, NTRK2, NTRK3, OXSR1, PACS1, PAK1, PAK2, PDCD4, PDPK1, PKD1, PLCG1, PPP2CA, PRKCA, PRKCB, PRKCD,
PRKCQ, PRKD1, PRL, PTPN7, PXN, RELA, RPS6KA1, RPS6KA5, RPS6KB1, SH2D3A, SLC2A4, SLC9A3, SLK, SRC, STAT1, STAT3, STAT5A, STK39, STRAP, TRAF1, TRAF2, VAMP4, VDR, WNK1, ZNF622
